Organism: Homo sapiens
Source: Enrichr library Rummagene signatures
Set type: gene sets mined from supplementary tables of open-access papers
Resource: https://rummagene.com/

Labelled down (18):
TIMP4, TCTA, PITX2, SDC1, GPX7, PKDCC, CYB5A, PON2, S100A10, SEMA7A, IRX3, TANK, BTG2, HECW2, GMNN, IGFBP6, ADGRB1, VEGFA

Gene list: PMC9538974-JCB 202111137 TableS3.xlsx-AD16 EX527 Down Genes GO BP-Unnamed 96
Study: PMC9538974
